# MP:0000702 enlarged lymph nodes

Organism: Mus musculus
Source: Enrichr library MGI Mammalian Phenotype 2017
Set type: genes associated with a phenotype

Genes (106):
Ampd1, Ank1, Ap4e1, Arhgef6, Asah1, B3gnt5, Bcl2, C9orf72, Cacnb4, Cbl, Cd200, Cd247, Cdkn1a, Cdkn2c, Cebpb, Cebpe, Cecr2, Chd2, Coro1a, CTSV, Cxcr2, Cyld, Cyp27b1, D630045J12Rik, Ddost,
Def6, Esr2, Fasl, Fas, Fcgr2b, Fgf3, Foxc2, Foxo3, Foxp3, Fzd9, Gsdma3, Gtpbp2, HLA-DQA1, Hmox1, Hprt1, Hsf2bp, Ifi44, Ikzf1, Il2, Il2ra, Il2rb, Inpp5d, Irf4, Irf8, Itgb2,
Lat, Lbr, Lpin2, Lyn, Man2b2, Mark2, Mcm4, Mefv, Mir146, Mmachc, Mgat2, Msmb, Muc2, Nfatc2, Nfe2l2, Nfkb1, Nfkb2, Nfkbiz, Nlrp3, Myc, Peli1, Pik3c2a, Pkp3, Plcd1, Plg,
Pmm2, Popdc3, Prkcd, Prkch, Ptpn2, Ptpn22, Ptprc, Ptprcap, Rasgrp1, Rassf5, Rel, Zfp36, Rsad1, Sh2b3, Sh3bp2, Skida1, Slc29a3, Smad3, Stat1, Sufu, Tbxa2r, Tlr4, Tnfrsf13b, Tnfsf12, Tnip1,
Tns2, TP63, Trim21, Ung, Ywhaz, Zbtb46
